Organism: Danio rerio
Source: FishEnrichr library GO Biological Process GeneRIF
Set type: genes linked to the term through PubMed papers that mention both

Genes (11):
appa appb barx1 gfi1ab irx4a mmp25b neurod1 pitx3 pou4f2 prune2 stmn2b

Gene set: posterior lateral line ganglion development (GO:0048917)
